Organism: Homo sapiens
Source: ChEA3 tissue library, adipose
Content: genes co-expressed with the factor in samples of this tissue

Co-expressed genes (300):
HOXC5, PERM1, HOXC6, CA5BP1, CCDC140, ALOX15P2, PRPH2, RP11-474G23.1, COL6A1, COL6A2, BMPER, TICAM1, CTC-487M23.8, HOXB9, NOP16, HOXC8, ZNF560, PLEKHN1, UMODL1, RP11-261C10.7, AC008522.1, HOXB2, NPAS2, HDGFP1, CCR10,
MROH6, PAX3, RGMB, ESPNL, CBX8, ITPA, AFAP1, ZNF784, ATF5, SRM, IRX3, HOXB8, DUX4L50, EIF5A, SLC39A4, RP13-401N8.3, COL5A3, HOXC4, RPL36, NHLRC1, EN1, SLC25A6, PLPP7, TMEM201, ASIC1,
SLC7A1, RPS15, CTD-3214H19.4, MYPOP, UQCC3, LDHAP4, DUSP5P1, GAS6, SZRD1, MOSPD3, BCKDK, RPLP1, TSSK5P, SLC25A22, YBX1P10, TMEM250, CDK16, AC004967.7, KLF16, NRSN2, TWNK, IRX5, NTF3, C17orf100, CCIN,
RPL7AP28, MOCOS, HOMER3, VEGFC, FOXD1, TIMM13, ZBTB12, SLC9A1, PCDHGA3, LY6E, QPCT, PAM16, GAREM2, CBX4, CLMB, DBIL5P, FAM222B, EIF2S2, HOXB6, SRC, RP11-599B13.6, MESP2, CBX1, PPDPF, DDX41,
GIPR, LONP1, ORAI1, FDX2, ARHGDIA, KCNQ5, PFKFB4, FTCD, PPP4R4, REXO4, TMEM171, SPATA2, WNK4, PDCD5, SOX12, SLC35A2, KRTAP1-5, GAR1, TRMT61A, ZNRF2P1, GUSBP5, MACROD1, PIERCE1, ZNF581, MCTS2,
ZDHHC9, PPM1J, EMC6, CDH22, ZNF628, WNT16, IFI27L2, PSD, ANKRD52, SHMT2, CARM1, KLC2, CCDC85B, CAPN5, RTL5, NHLRC4, PPP5C, TMEM240, ACOT7, SH3GL1, FN1, PTX4, RP4-613B23.5, NUPR1, RP11-540D14.8,
EVC, VAX2, BOLA2, PFN1, SIRT6, GJD3, NEFM, CLEC11A, LOX, PHF23, PHETA2, RCN3, RP11-475E11.9, RPL14P1, RBCK1, ARF1, IER5, MMP17, AC024592.12, MSC, FGF5, SLC41A1, NACC1, FBXL12, FAM50B,
FKBP2, ETV2, DOHH, MPG, RPS20P24, GNB1L, PDAP1, KCNG1, MXRA8, WIZ, MIF, RPL18, CDC42EP5, C11orf24, DNAAF5, ZNF574, RP11-104G3.7, ZNF703, PEG10, PCDHGA2, PSMB7, POLR2F, LSM12P1, SIX5, PIGU,
ZNF296, ERCC2, ATP5MC1, MLST8, EMD, DEPDC7, HNRNPAB, RPP21, NKIRAS2, SYDE1, PCDHGA7, DBH, RPS19, IRAK1, ENTR1, RP11-45M22.4, PPAN-P2RY11, UBALD1, NDUFAF2, REXO2, RABIF, CDR2L, GNA11, FAM3C2P, PDCD2L,
ZNF768, NCLN, MYDGF, WDR5, ATP10A, FAM53A, KLHL17, CCDC169-SOHLH2, DCUN1D5, UQCC4, PORCN, HAS2, RP5-1106E3.1, NICOL1, PPAN, ZNF579, GNG5, PATL1, PAICS, JOSD2, LRRC43, FTH1P3, SAC3D1, ENTREP3, P4HA2,
MRM1, RAET1K, RP11-262D11.2, GARS1, MEN1, OST4, RNH1, ALDH1B1, ANKRD35, TEKTIP1, DNAJC11, ABHD17C, KCNK2, PCDHGA11, FOXL1, RTL8A, PLOD3, SSTR1, ERF, CFAP300, KRTAP2-3, RRS1, SURF2, RP11-463D19.2, INKA1,
NXN, PTRH1, RTL8C, RPL18A, COX6A1P2, LRFN4, C11orf68, SLC13A3, RPL12P33, KCTD17, DRAP1, S100A16, WASF1, ANKRD34A, ADH5P4, SNRPEP4, RP11-281J9.1, ERVV-2, MRPL28, ZNF239, SAMD1, PCDHGA12, OTUB2, ANO7, ELK1

Transcription factor: HOXB5 (homeobox B5)
